Organism: Candida albicans SC5314
Source: Gene Ontology annotations
Aspect: biological process
Evidence codes: IBA biological aspect of ancestor

Genes annotated directly (2):
- CAALFM_C300380CA (DNA-binding SCF ubiquitin ligase subunit): involved in, IBA
- CAALFM_C107220WA (uncharacterized protein): involved in, IBA

GO term: entrainment of circadian clock by photoperiod
The synchronization of a circadian rhythm to photoperiod, the intermittent cycle of light (day) and dark (night).
Identifier: GO:0043153
Synonyms: photoentrainment of circadian clock
Parent terms: is a photoperiodism; is a entrainment of circadian clock
